Organism: Homo sapiens
Source: ChEA3 tissue library, adipose
Content: genes co-expressed with the factor in samples of this tissue

Co-expressed genes (300):
PARP11, MED23, CGAS, DUSP28, FZD3, MANSC1, SUPT16HP1, WFDC11, PM20D2, SPATA31C1, ZNF28, DNAJB5P1, TRAPPC8, ZNF551, GRK4, TRAPPC2, CHD7, NLRP12, TTC13, SLC35D4, CTSV, RP11-411B6.6, RP11-490H24.5, GCNT2, RP11-212P7.1,
ESYT3, ZNF391, C2orf68, CALM2P2, ZNF585A, TMC1, CEP295, RP11-608O8.2, SHLD2P2, TOX4P1, RP11-134E15.2, GLRX3P2, ZNF252P, CTC-329H14.1, MROH8, RP11-288G3.3, AC004980.7, RP5-837J1.1, ENPP7P9, ABHD17AP4, AC012512.1, KRT8P15, MOV10L1, RSU1P1, NXF3,
ZNF14, ZNF8, SANBR, NEU3, OTOGL, RP11-889L3.1, DDI2, ZNF202, CATSPERH, SYT2, RBBP4P1, RAG1, ZNF432, UBE2HP1, ZNF813, TMC2, ATP7A, ZBTB25, WDR35, ANKRD44, TSSK6, ZNF653, RP11-468E2.2, TERF1, TCAP,
SP6, EPHA1, BSN, ACTR5, UBE2Q2P16, FKBP9P1, RP11-226E21.4, SRRD, ZNF654, CLK3, ANKRD42, R3HCC1L, TMEM130, MUTYH, KCTD6, ZNF324, POLB, SOS2, SNHG33, SPDYE6, VTI1A, FAM229B, MITD1, DNAAF10, NPIPA7,
RAC1P2, RWDD2A, CTD-3092A11.1, RAD51D, GPALPP1, ZNF77, SBNO1, FAM86B3P, PCDH19, CST7, PALM2AKAP2, RBSN, RP11-69H7.2, HEMGN, NSUN4, ZNF507, C2orf42, RALGPS1, L3MBTL3, TBC1D31, CNTRL, LMBR1, NHSL1, PHF6, CSPG4P12,
BLOC1S5, MACO1, STK3, AHI1, PDZK1IP1, ZNF689, PDS5B, SLC9B2, RFX7, FLVCR1, ZNF721, ZNF438, RPS6KA6, ZNF226, STAMBP, LRIG2, COQ7, ARHGAP18, BCS1L, CNDP1, NFX1, SNAPC3, MRRF, PHLPP2, ARHGAP11B,
TMEM216, ZNF845, UIMC1, PHAF1, ZNF445, DNM1P46, CRTC3, TRIP11, GUSBP1, LSM5, APOOL, FAM199X, TRPC1, LAT, IWS1, CNOT2, HOXA3, FER, RINT1, STXBP3, RP11-331G2.6, ATP11B, NDC80, CDC73, SIRPB2,
GK5, DGCR5, CRLF3, TLR3, ZXDC, NR3C2, DYM, HERC4, LMTK2, TBC1D20, TLR4, GPN2, NBAS, CDKN2AIP, USP15, ACTR8, NBPF12, GID4, ARSK, PLA2G4E, RP11-111M22.2, LIMD1, ZNF714, HSPA4L, GDAP2,
CAMSAP2, ZNF791, ZNF528, CCDC90B, LTN1, NEDD4L, UTP14A, ZNF225, PAQR5, ITGA2B, MAP7D3, IHO1, HSD3BP5, CDIN1, RSF1, AMIGO1, PLCL2, TOR1AIP1, DISC1, EXOC2, GALNT11, GPATCH11, ZNF200, SCAF4, ZNF248,
DOCK5, UBA6, KIAA0586, ZNF638, ICE2, TCERG1, VPS50, VRK2, VIRMA, TTPAL, GTF2H5, DNAJC18, BIVM-ERCC5, ZNF606, CSNK1G3, SUDS3, FGD6, HOXD8, USP33, PHF3, CCDC93, NAA35, MRPL3, LRRFIP2, HUS1,
ZNF483, BTBD19, ATP6V0A2, ZBTB37, DDHD1, MLH1, TRMT9B, ZC3H8, ZNF283, MEIOC, ME2, NPAT, SPICE1, MAP3K1, PAPOLG, ZBED6, ZNF568, SPAG17, MGA, ZNF431, FTH1P2, AVL9, ZNF780B, ZNF646, XPNPEP3,
BRD7, TTC39B, SLC33A1, FAM13B, DAAM1, SLC49A4, CFAP251, ZNF347, MED1, CAPN7, SCHIP1, ZNF557, ZNF521, LARP4B, ZNF490, FBXL20, SCLT1, VPS41, TTC21B, HELZ, ZNF562, SPIDR, RBMS2, IP6K1, SMCHD1

Transcription factor: ZNF234 (zinc finger protein 234)
